Gene list: omega-hydroxylase P450 pathway
Species: Homo sapiens
Database: Harmonizome dataset GO Biological Process Annotations 2023
Description: The chemical reactions and pathways by which arachidonic acid is converted to other compounds initially by omega-hydroxylation. (Gene Ontology, GO_0097267)
Link: http://amigo.geneontology.org/amigo/term/GO_0097267
Set type: biological process
Association: gene-biological process associations from curated gene annotations
Measurement: association by literature curation

Genes (11):
- CYP1A2 (cytochrome P450 family 1 subfamily A member 2)
- CYP1B1 (cytochrome P450 family 1 subfamily B member 1)
- CYP4F2 (cytochrome P450 family 4 subfamily F member 2)
- CYP2C9 (cytochrome P450 family 2 subfamily C member 9)
- CYP1A1 (cytochrome P450 family 1 subfamily A member 1)
- CYP2C8 (cytochrome P450 family 2 subfamily C member 8)
- CYP4F11 (cytochrome P450 family 4 subfamily F member 11)
- CYP4A11 (cytochrome P450 family 4 subfamily A member 11)
- CYP2C19 (cytochrome P450 family 2 subfamily C member 19)
- CYP4A22 (cytochrome P450 family 4 subfamily A member 22)
- CYP2U1 (cytochrome P450 family 2 subfamily U member 1)
